Organism: Homo sapiens
Source: Enrichr library PFOCR Pathways 2023
Set type: genes read from a pathway figure of a published paper
Resource: https://pfocr.wikipathways.org/

Genes (14):
- CDH16 (cadherin 16)
- VIM (vimentin)
- TNC (tenascin C)
- ID1 (inhibitor of DNA binding 1)
- TRF
- SMAD2 (SMAD family member 2)
- RUNX2 (RUNX family transcription factor 2)
- SNAI2 (snail family transcriptional repressor 2)
- SMAD4 (SMAD family member 4)
- SNAI1 (snail family transcriptional repressor 1)
- CDH6 (cadherin 6)
- TF (transferrin)
- FN1 (fibronectin 1)
- SMAD3 (SMAD family member 3)

Gene set: PMC3772092 F7
Study: PMC3772092
